microRNA set: NONMMUG004909
Species: Mus musculus
Database: miEAA, NPInter mature

microRNAs (2):
mmu-miR-29b-3p mmu-miR-29c-3p
